# UUAAAUC

Organism: Arabidopsis thaliana
Source: miEAA, miRBase Seed family mature

microRNAs (1):
ath-miR407
